Organism: Homo sapiens
Source: Human Phenotype Ontology gene annotations

Genes with this phenotype in their diseases (5):
- SMC5 (structural maintenance of chromosomes 5): Atelis syndrome 2 (OMIM:620185, 1/4)
- GGCX (gamma-glutamyl carboxylase): body skin hyperlaxity due to vitamin K-dependent coagulation factor deficiency (OMIM:610842, 1/1)
- TRAF7 (TNF receptor associated factor 7): cardiac, facial, and digital anomalies with developmental delay (OMIM:618164, 1/7)
- MED16 (mediator complex subunit 16): Guillouet-Gordon syndrome (OMIM:621220, 1/20)
- SPRED1 (sprouty related EVH1 domain containing 1): Legius syndrome (OMIM:611431, 1/40)

Phenotype: Supravalvar pulmonary stenosis
A cardiovascular malformation associated with narrowing at the level of the pulmonary sinotubular junction above the pulmonic valve.
Identifier: HP:0034349
Synonyms: Supravalvar pulmonnic stenosis; Supravalvular pulmonary stenosis; Supravalvular pulmonic stenosis
Parent terms: is a Pulmonic stenosis
